mitotic DNA damage checkpoint signaling
Canis lupus familiaris, Gene Ontology annotations

A signal transduction process involved in mitotic DNA damage checkpoint.

Identifier: GO:0044773
Synonyms: intracellular signaling cascade involved in mitotic DNA damage checkpoint; mitotic DNA damage checkpoint; signal transduction involved in mitotic DNA damage checkpoint
Parent terms: is a DNA damage checkpoint signaling; is a mitotic DNA integrity checkpoint signaling
Child terms with annotated genes: mitotic G2 DNA damage checkpoint signaling (26); mitotic G1 DNA damage checkpoint signaling (4); mitotic intra-S DNA damage checkpoint signaling (13)
Aspect: biological process
Evidence codes: IBA biological aspect of ancestor; IEA electronic annotation

Genes annotated directly (4):
- TSNAX (translin associated factor X): involved in, IEA
- ZNF830 (zinc finger protein 830): involved in, IEA
- CDC7 (cell division cycle 7): involved in, IEA
- CHEK2 (checkpoint kinase 2): involved in, IBA; IEA

Further genes annotated to more specific terms (41):
ATM, MUS81, TAOK2, CCND1, BRCA1, NBN, TICRR, LOC610150, FOXN3, BABAM1, FUNDC2, CLSPN, TOPBP1, PLK1, BABAM2, UIMC1, FANCD2, NEK11, HUS1, MRNIP, TIPIN, PRKDC, DTL, MRE11, ATF2,
A0A8I3P6F9, SDE2, IER3, RFWD3, RAD17, ABRAXAS1, DONSON, RAD9A, LOC119877459, NOP53, BLM, CDK1, CDK5RAP3, BRSK1, EME1, RINT1
